Organism: Danio rerio
Source: ZFIN single-gene phenotypes, by affected structure or process
Aspect: biological process

Genes whose perturbation gives this phenotype (3):
- mtmr8 (myotubularin related protein 8): (disrupted) AB + MO1-mtmr8 ZDB-PUB-100910-31
- notch1a (notch receptor 1a): (process quality) AB + MO5-notch1a ZDB-PUB-140919-8; (process quality) notch1a<b420/b420> ZDB-PUB-140919-8
- pth1r (parathyroid hormone 1 receptor): (process quality) sd2Tg; y1Tg + MO2-pth1r ZDB-PUB-130416-21

Further genes annotated to more specific terms (4):
amotl2a amotl2b col4a1 gata2a

Phenotype: dorsal aorta development
The progression of the dorsal aorta over time, from its initial formation to the mature structure. The dorsal aorta is a blood vessel in a single-pass circulatory system that carries oxygenated blood from the gills to the rest of the body. In a single-pass circulatory system blood passes once through the heart to supply the body once.
Identifier: GO:0035907
Parent terms: is a aorta development
Child terms with annotated genes: dorsal aorta morphogenesis (4)
